Compound: PF-04217903
Species: Homo sapiens
Database: DSigDB
Evidence: kinase inhibitor profiling, Roche panel

Targets (1):
- MET (MET proto-oncogene, receptor tyrosine kinase): Ki 0.630957 nM
